Gene set: TG(24:1(15Z)/20:1(11Z)/18:2(9Z,12Z))
Species: Homo sapiens
Database: Harmonizome dataset HMDB Metabolites of Enzymes
Link: http://www.hmdb.ca/metabolites/HMDB52094
Set type: metabolite
Association: protein-metabolite associations by manual literature curation
Measurement: association by literature curation

Genes (34):
APOA1 APOA4 APOA5 APOB APOC3 APOE CD36 CEL CES1 CETP CPT1A CPT1B CPT2 DGAT1 DGAT2 LIPA LIPC LIPE LIPF LIPG LPL MGLL MOGAT1 MOGAT2 MOGAT3
MTTP P4HB PLB1 PNLIP PNLIPRP1 PNLIPRP2 PNPLA3 PNPLA4 SLC27A1
